# SREBF2

Organism: Homo sapiens
Source: miEAA, TransmiR Transcription factors precursor

microRNAs (34):
hsa-mir-6777, hsa-mir-454, hsa-mir-4530, hsa-mir-7974, hsa-mir-6750, hsa-mir-33b, hsa-mir-3173, hsa-mir-760, hsa-mir-3675, hsa-mir-33a, hsa-mir-182, hsa-mir-19a, hsa-mir-6784, hsa-mir-4638, hsa-mir-183, hsa-mir-18a, hsa-mir-6801, hsa-mir-19b-1, hsa-mir-1227, hsa-mir-6766, hsa-mir-6789, hsa-mir-17, hsa-mir-20a, hsa-mir-4485, hsa-mir-548o-2,
hsa-mir-92a-1, hsa-mir-10396a, hsa-mir-301a, hsa-mir-6749, hsa-mir-103a-1, hsa-mir-6779, hsa-mir-3648-2, hsa-mir-96, hsa-mir-4521
